Transcription factor: TCF7L2 (transcription factor 7 like 2) (part 2 of 6)
Species: Homo sapiens
Database: UniBind robust binding sites
Method: ChIP-seq peaks with a well-placed motif match, within 1000 bases of a transcription start site; from most of the collection's experiments

Genes with a site, most supported first, continued:
USP33, IFI44, LPAR3, DNAI3, SYDE2, HS2ST1, SELENOF, LOC100421468, LOC100421465, ZNF326, ABCA4, LOC124905716, EXTL2, AC104506.1, DPH5, DPH5-DT, GNAI3, ENSG00000290117, LAMTOR5, ST7L, CAPZA1, SLC16A1, BCL2L15, DCLRE1B, AP4B1,
BCAS2, VANGL1, CD58, ENSG00000244619, RNVU1-27, ENSG00000206828, LINC00869, BOLA1, H2AC21, PLEKHO1, CDC42SE1, MLLT11, RFX5, RFX5-AS1, POGZ, S100A4, S100A2, HAX1, ADAR, PMVK, AL451085.1, FLAD1, TRIM46, KRTCAP2, MSTO1,
AL353807.2, ENSG00000288835, NAXE, CFAP45, MIR4259, ENSG00000287040, AL356441.1, POU2F1, MPC2, DCAF6, GPR161, SLC19A2, Z99572.1, SCYL3, MRPS14, ENSG00000289432, LINC01686, AL078645.1, SWT1, TRMT1L, TPR, ODR4, BRINP3, BRINP3-DT, RO60,
UCHL5, GLRX2, NEK7, LINC00862, CAMSAP2, ELF3, ATP2B4, RASSF5, UTP25, RNU5A-8P, KCNH1, ATF3, DISP1, CAPN2, FBXO28, LOC101927143, NVL, LBR, ENAH, ENSG00000289602, LOC102723834, SDE2, ENSG00000289341, ACBD3, ITPKB,
ZNF678, MRPL55, H2BC27P, RNF187, ENSG00000279306, NTPCR, ENSG00000258082, LINC01348, CHRM3, ADSS2, ENSG00000233117, MANCR, TASOR2, IL15RA, ENSG00000289920, CDC123, NUDT5, VIM, SKIDA1, AL358780.1, MASTL, YME1L1, ENSG00000232624, ENSG00000289412, ARHGAP12,
CCDC7, ENSG00000286409, ZNF37A, ENSG00000283930, DEPP1, CISD1, ARID5B, REEP3, CTNNA3, DDX50, LOC124902444, USP54, PLAU, ZMIZ1, ENSG00000271880, PAPSS2, FAS, ACTA2, ENSG00000275693, BTAF1, LCOR, ZDHHC16, EXOSC1, COX15, CUTC,
ENSG00000285932, CHUK, ENSG00000227492, PPRC1, NFKB2, CFAP43, DUSP5, PDCD4, ENSG00000203497, CASP7, ABLIM1, HSPA12A, LINC02674, LINC00867, GRK5, ENSG00000228485, NSMCE4A, IKZF5, ACADSB, EDRF1-DT, BCCIP, C10orf90, BNIP3, CFAP46, IRF7,
KCNQ1-AS1, ENSG00000274740, NAP1L4, RPS29P20, TRIM6, TRIM6-TRIM34, ENSG00000289518, ENSG00000254554, MIR6124, ENSG00000256206, SPTY2D1, NAV2, ENSG00000270607, SVIP, AC006299.1, CCDC34, KIF18A, METTL15, ARL14EP, ARL14EP-DT, SLC1A2, FJX1, IFTAP, RAG2, AC068205.2,
LRP4, DDB2, MADD, FNBP4, TIMM10, UBE2L6, LOC102723575, PRPF19, ENSG00000257052, SNORA57, CSKMT, ENSG00000255432, C11orf98, GNG3, BSCL2, HNRNPUL2, HNRNPUL2-BSCL2, ENSG00000285388, PRDX5, TRMT112, SAC3D1, TM7SF2, AP003068.1, PCNX3, SART1,
DPP3, ENSG00000255517, TOP6BL, SPTBN2, POLD4, NDUFS8, GLTC1, ARAP1, STARD10, RELT, RPS3, SNORD15A, AP001922.6, CREBZF, HIKESHI, PRSS23, LOC101929174, ENSG00000288789, BIRC3, POGLUT3, ENSG00000290078, DIXDC1, RNA5SP351, AP000997.3, PAFAH1B2,
ENSG00000254678, TAGLN, MPZL2, ENSG00000280032, AP001267.2, ARCN1, RPS25, TRAPPC4, ENSG00000283704, VPS11, LOC124902769, ABCG4, TRIM29, ARHGEF12, SC5D, MIR100HG, UBASH3B, ZNF202, ENSG00000290080, ROBO3, CHEK1, ENSG00000288907, PRDM10, PRDM10-DT, APLP2,
VPS26B, NCAPD3, B3GAT1, B3GAT1-DT, CCDC77, SCNN1A, VAMP1, ENSG00000255966, GAPDH, ING4, AC125494.1, ATN1, C12orf57, RNU7-1, U47924.2, GPR19, ATF7IP, PYROXD1, AC087311.2, CPNE8, ENSG00000257718, AC004241.4, VDR, PFKM, ASB8,
RND1, LMBR1L, TUBA1B, ENSG00000258017, NCKAP5L, BCDIN3D-AS1, SP1, ATF7, ATF7-NPFF, IKZF4, PA2G4, ESYT1, AC034102.6, CS, ENSG00000257303, ENSG00000144785, CNPY2, ATP5F1B, NACA, NEMP1, SHMT2, AC137834.2, ATP23, LINC02454, ENSG00000256083,
LLPH, LLPH-DT, CPSF6, MYRFL, KCNMB4, AC011601.1, GLIPR1L2, ENSG00000257497, ENSG00000258077, CSRP2, AC124784.1, SYT1, LIN7A, LOC100129589, AC024909.1, AC010201.3, ATP2B1, ATP2B1-AS1, ENSG00000245904, MRPL42, CRADD, AC073655.3, NUP37, PARPBP, UQCC6,
TXNRD1, TXNRD1-AS1, APPL2, AC078874.1, AC079174.1, SSH1, GPN3, FAM216A, VPS29, RAD9B, ENSG00000278993, TRAFD1, PLBD2, MED13L, P2RX4, PSMD9, ENSG00000256950, AC069503.4, MLXIP, RSRC2, KNTC1, HIP1R, VPS37B, SBNO1, SBNO1-AS1,
MIR8072, LOC105370047, MIR5188, FZD10, FZD10-AS1, RIMBP2, SFSWAP, AC138466.1, LINC02361, SAP18, LOC124900339, ENSG00000234685, ENSG00000262619, ATP8A2, ENSG00000237637, MAB21L1, ENSG00000279025, WBP4, ENSG00000230731, SUCLA2-AS1, LPAR6, SPRYD7, MRPS31P5, ENSG00000250299, ENSG00000273784,
DIAPH3, TDRD3, ENSG00000279754, MIR17HG, AL353581.1, BIVM, BIVM-ERCC5, DAOA, PRECSIT, ANG, RNASE4, ENSG00000259171, RNASE6, TRD-AS1, OXA1L, OXA1L-DT, DHRS4L2, RNF31, PSME2, IPO4, AL136295.17, GMPR2, RNU6-8, BAZ1A, BAZ1A-AS1,
ENSG00000258704, NFKBIA, SLC25A21, SLC25A21-AS1, FOXA1, LOC112268136, PNN, PNN-AS1, FKBP3, RPS29, RPL36AL, MGAT2, VCPKMT, L2HGDH, TMX1, PSMC6, PPM1A, SIX1, TRMT5, SLC38A6, ESR2, MAX, SRSF5, NPC2, ISCA2,
YLPM1, TMED10, AL691403.2, ENSG00000258876, GTF2A1, GTF2A1-AS1, FOXN3, TDP1, PPP4R3A, CPSF2, NDUFB1, GOLGA5, AL049839.3, ENSG00000225746, ENSG00000259374, NIPA1, TUBGCP5, MKRN3, SLC12A6, AQR, TSLIG3B, LOC105370777, INAFM2, BAHD1, ENSG00000251161,
TMEM87A, GANC, PDIA3, CATSPER2P1, ELL3, SERF2, AC051619.8, ENSG00000179362, SLC30A4, SLC12A1, MYEF2, CTXN2, CEP152, ENSG00000259700, SHC4, DTWD1, FAM227B, MIR7973-1, MIR7973-2, ENSG00000259709, CCNB2, ANXA2, RAB8B, AC007950.2, SNX22,
ZNF609, RNU5B-1, MAP2K5, RNU6-1, LINC02205, FAM219B, NEIL1, ENSG00000275645, IMP3, AC105020.6, AC090181.2, LINGO1, IREB2, CHRNA5, ZSCAN2, PDE8A, AC103871.1, MFGE8, MIR9-3HG, ZNF710, SEMA4B, TTLL13, ENSG00000261147, HDDC3, SOX8,
CEROX1, UBE2I, AC120498.9, CLCN7, ZNF598, E4F1, ECI1, TBC1D24, AC106820.4, ENSG00000215154, LOC652276, PKMYT1, AC004233.3, OR1F1, LINC00921, ENSG00000290183, CREBBP, METTL22, AC010333.3, ITPRIPL2, ENSG00000261427, REXO5, ERI2, LYRM1, AC005632.3,
ENSG00000288983, ENSG00000260899, TMEM265, RNF40, ZNF423, NOD2, OGFOD1, NUDT21, AC026461.3, CPNE2, KATNB1, KIFC3, CFAP20, ENSG00000260927, CNOT1, FHOD1, TSNAXIP1, RANBP10, HAS3, CYB5B, ENSG00000261348, ENSG00000279591, AC099508.1, CDT1, TUBB3,
AC092143.2, RTN4RL1, HASPIN, ATP2A3, PSMB6, PIMREG, GABARAP, ENSG00000279641, EIF5A, GPS2, AC113189.1, SHBG, RNF227, ALOXE3, MIR4521, SCO1, ADPRM, ALKBH5, AC087164.1, B9D1, MAPK7, MAP2K3, DHRS13, AC024619.2, MYO18A,
AC104564.4, ENSG00000290928, ENSG00000264538, SUZ12, CCL2, LIG3, LOC101929494, SRCIN1, CWC25, MIR4727, RPL23, SNORA21, RPL19, MED24, TOP2A, KRT15, NKIRAS2, ZNF385C, NBR1, ENSG00000267002, ENSG00000267340, DHX8, DUSP3, NMT1, DCAKD,
HEXIM1, AC142472.1, ENSG00000233483, TBKBP1, ENSG00000263798, AC018521.2, HOXB-AS1, HOXB2, HOXB3, HOXB5, HOXB9, ZNF652, AC009720.1, PDK2, AC002401.4, MRPL27, EME1, SCPEP1, ENSG00000286732, ENSG00000280233, TSPOAP1-AS1, TRIM37, LOC124904039, MIR4729, RNFT1,
RNFT1-DT, INTS2, CYB561, TACO1, CSHL1, ENSG00000279361, ENSG00000228639, LINC01152, ENSG00000227036, SLC16A5, PRPSAP1, SPHK1, MXRA7, MGAT5B, SEC14L1, SNHG20, SCARNA16, MIR6516, ENSG00000267506, CYTH1, EIF4A3, ENSG00000279259, ENDOV, RNF213-AS1, NPTX1,
YES1, AP000894.4, CBX3P2, ENSG00000177337, DLGAP1-AS6, ANKRD12, NDUFV2-AS1, PPP4R1, NAPG, AP005131.4, CABLES1, NPC1, AC007996.1, AC090206.1, CDH2, ENSG00000289833, C18orf32, AC100778.3, MIR1539, SNORD58B, MEX3C, NARS1, LINC01909, ZNF407, ZNF407-AS1,
TSHZ1, PLPP2, ARHGAP45, ENSG00000267736, MIDN, ENSG00000288704, ABHD17A, PLEKHJ1, MIR6789, SF3A2, DOHH, TJP3, ENSG00000290068, ACSBG2, GTF2F1, ENSG00000214347, MIR6790, XAB2, PET100, ENSG00000268400, ENSG00000269693, WDR83OS, ENSG00000269590, GET3, TRMT1,
BRME1, CC2D1A, PALM3, MISP3, MIR1199, DNAJB1, ENSG00000269516, SIN3B, MAP1S, ZNF675, AC008798.2, ZNF536, ANKRD27, RGS9BP, NUDT19, ENSG00000267475, CEBPG, WDR62, THAP8, ZNF585B, DPF1, ENSG00000267375, MIR4530, SUPT5H, TMEM91,
B9D2, ERF, ENSG00000268643, ENSG00000213904, LYPD3, ZNF575, KCNN4, ZNF226, AC138470.2, TOMM40, ENSG00000267282, ENSG00000267348, FOSB, EML2-AS1, ENSG00000267395, SAE1, MIR3190, MIR3191, CCDC9, AC008532.1, AC011466.1, ODAD1, SULT2B1, RPL18, NUCB1,
MED25, NUP62, POLD1, JOSD2, C19orf48P, ENSG00000268889, PPP2R1A, ZNF816, ZNF816-ZNF321P, ENSG00000290987, CNOT3, AC010327.7, UBE2S, ZNF628, ENSG00000269859, U2AF2, ZNF548, ENSG00000269533, ENSG00000268750, ERVK3-1, ZNF446, AC012313.7, SLC27A5, KLF11, HPCAL1,
MIR4429, AC012456.2, PUM2, LOC100507562, ENSG00000235497, KLHL29, CENPO, PTRHD1, EFR3B, BABAM2, RBKS, SLC30A6, SLC30A6-DT, LTBP1, CYP1B1, ATL2, SRSF7, SOS1, MTA3, PREPL, CAMKMT, CRIPT, PIGF, FOXN2, LOC105374593,
LOC105369165, CIMIP6, RTN4, UGP2, ENSG00000289943, SNRNP27, TIA1, TPRKB, MTHFD2, TTC31, CCDC142, PCGF1, LOC124906195, RETSAT, ELMOD3, MAT2A, PARTICL, ST3GAL5, ENSG00000232504, MRPL35, KRCC1, MRPS5, ARID5A, ANKRD39, CNGA3,
AC092675.2, TSGA10, LIPT1, ENSG00000273155, ENSG00000289077, LOC105373514, LINC01159, FHL2, ST6GAL2, ZC3H8, LINC01191, TMEM185B, RALB, LINC01101, CLASP1, NIFK-AS1, ENSG00000213239, IWS1, ARHGEF4, ARHGEF4-AS1, PLEKHB2, SMPD4BP, MZT2A, CCNT2, ENSG00000224043,
DARS1-AS1, KIF5C, ENSG00000228236, MMADHC, MMADHC-DT, RND3, CACNB4, TANC1, WDSUB1, TANK, TBR1, GCA, FIGN, DHRS9, PPIG, ENSG00000214369, METTL5, DYNC1I2, LOC105373742, AC010894.3, OSBPL6, CHROMR, CWC22, AC068196.1, MIR4437,
ENSG00000289389, NUP35, WDR75, ENSG00000288866, MFSD6, NAB1, AC006460.2, HECW2, PGAP1, TYW5, MAIP1, BZW1, BZW1-AS1, CFLAR, ENSG00000227946, LANCL1, XRCC5, CXCR1, USP37, WNT6, ZFAND2B, CHPF, TMEM198, FARSB, CUL3,
EFHD1, NDUFA10, AC093585.1, ING5, D2HGDH, AC114730.1, SOX12, FAM110A, PSMF1, AL110114.1, ENSG00000274269, TGM6, ATRN, ENSG00000274949, CRLS1, AL050403.2, ESF1, NDUFAF5, BFSP1, AL121761.1, ENSG00000280229, XRN2, AL117332.1, LINC00261, LINC01431,
FRG1CP, ENSG00000291100, ID1, ENSG00000289875, AL049539.1, SNTA1, CHMP4B, ZNF341-AS1, PPP1R16B, SACK1D, TOP1, STK4, ENSG00000233352, CTSA, NEURL2, SALL4, CYP24A1, LOC105372703, LOC105372710, SLCO4A1, NTSR1, ENSG00000223669, MRGBP, DIDO1, GID8,
ENSG00000268858, AJ009632.2, BTG3-AS1, BTG3, AP001596.1, IFNAR1, ENSG00000289238, MORC3, AP000692.2, DSCR9, KCNJ6, ENSG00000205622, FAM3B, ENSG00000184012, ENSG00000288593, CECR3, CECR2, UFD1, CDC45, ZNF70, KIAA1671, PITPNB, TTC28-AS1, ENSG00000277460, HSCB,
CHEK2, GAS2L1, LOC102723305, SMTN, RFPL2, LARGE1, Z82244.2, MYH9, MAFF, GRAP2, RANGAP1, NDUFA6, NDUFA6-DT, AL021878.2, ENSG00000197182, MIOX, SETMAR, LOC124906209, BHLHE40-AS1, SRGAP3, SRGAP3-AS4, TADA3, ARPC4, ARPC4-TTLL3, VGLL4,
NR1D2, TOP2B, MIR4442, CMC1, DCLK3, LOC105377035, ENSG00000288703, LRRC2, KLHL18, CDC25A, TREX1, DALRD3, QRICH1, ENSG00000290315, QARS1, RBM5, TUSC2, MANF, ENSG00000288988, POC1A, SPCS1, SPATA12, DENND6A, DENND6A-DT, PDHB,
ATXN7, MAGI1, ARL6IP5, FOXP1, SHQ1, ROBO1, HTR1F, LOC105377198, C3orf38, ARL13B, PROS1, SENP7, ALCAM, CIP2A, DZIP3, RMP64, NEPRO-AS1, GSK3B, GSK3B-DT, WDR5B, WDR5B-DT, ITGB5, PLXNA1, RPN1, ACAD9-DT,
UBA5, ACAD11, RAB6B, ENSG00000214283, FAIM, PLOD2, PLSCR4, TM4SF18, RNF13, MBNL1, MBNL1-AS1, AC117394.2, ENSG00000289885, RAP2B, CCNL1, ARL14, NMD3, ZBBX, PDCD10, SEC62, FHL1P1, TBL1XR1, MFN1, ACTL6A, FXR1,
DNAJC19, MCCC1, POLR2H, TRA2B, DNAJB11, TBCCD1, ENSG00000224187, LOC102724877, SLC26A1, TBC1D14, CLNK, NCAPG, DCAF16, ANAPC4, TBC1D19, LOC124900179, KLHL5, RBM47, ENSG00000289761, TEC, SLAIN2, OCIAD1, ARL9, AC009570.1, DCK,
ANKRD17, ANKRD17-DT, CXCL8, SCARB2, MRPL1, PTPN13, BMPR1B, EIF4E, AC019131.1, LAMTOR3, DNAJB14, MANBA, SGMS2, GAR1, GAR1-DT, TIFA, METTL14-DT, USP53, ENSG00000178636, PDE5A, EXOSC9, SPRY1, SCLT1, LOC105377438, MGARP,
AC112236.2, MGST2, GAB1, EDNRA, ENSG00000288637, GRIA2, FNIP2, PSME2P3, RAPGEF2, MSMO1, PALLD, GALNT7-DT, ACSL1, LRP2BP, ANKRD37, TLR3, C5orf22, DROSHA, SUB1, PTGER4, ENSG00000289540, ANXA2R, TMEM267, AC114956.3, PARP8,
ENSG00000286048, IL6ST, IL6ST-DT, ANKRD55-AS1, PIK3R1, AC093523.1, CCNB1, AC010273.2, POC5, AC026726.1, ENSG00000205464, RPL5P16, MEF2C-AS2, MEF2C, GLRX, RIOK2, AC008883.3, FBXL17, ENSG00000286503, PJA2, HSD17B4, CEP120, ENSG00000251680, LYRM7, ENSG00000288758,
C5orf15, SKP1, CAMLG, PITX1-AS1, LINC02900, TGFBI, SMAD5, ENSG00000274934, ENSG00000275646, ENSG00000277524, ENSG00000248351, BRD8, KIF20A, PAIP2, NRG2, PURA, LOC124900193, LARS1, ENSG00000247199, MIR145, CDX1, CD74, MIR378H, CNOT8, RNF145,
MIR3142HG, MAT2B, PANK3, ENSG00000254042, INSYN2B, AC110011.1, ATP6V0E1, NSG2, PDLIM7, DDX41, TRIM41, ENSG00000233937, GMDS, GMDS-DT, MIR4645, RIPK1, TGILR, FARS2, LYRM4, LOC105374910, AL138885.2, AL138885.3, GCNT2, RANBP9, ENSG00000271888,
LNC-LBCS, CDKAL1, C6orf62, LINC02828, ENSG00000288851, H2AC6, H2BC4, ENSG00000291338, H2BC5, ENSG00000289117, H3C6, H4C8, ENSG00000289447, HCG11, HMGN4, ZSCAN31, ENSG00000225173, ENSG00000224157, PPP1R11, TRIM39, HCG18, ENSG00000270604, PRR3, GNL1, FLOT1,
ENSG00000272273, SFTA2, ENSG00000233529, ENSG00000289975, HCG25, TAPBP, ZNF76, RPL10A, NFYA, OARD1, BYSL, MED20, ENSG00000288721, C6orf132, TBCC, LINC01512, ENSG00000231881, AARS2, CYP39A1, SLC25A27, CD2AP, ENSG00000270761, LRRC1-DT, LRRC1, PTP4A1,
AL135905.1, LOC128125822, PHF3, SCAT8, IBTK, PRSS35, CYB5R4, SNX14, PNRC1, BACH2, LIN28B, BEND3, AFG1L, FOXO3, CD164, AL359711.2, ENSG00000228624, DSE, RFX6, RNF217, ECHDC1, SGK1, BCLAF1, LOC124901408, PERP,
HEBP2, ENSG00000215878, ABRACL, LOC102723690, PEX3, ADAT2, PLAGL1, ENSG00000289851, AL450344.3, AKAP12, TIAM2, SOD2, AGPAT4, PSMB1, LOC105375118, PDGFA, GNA12, SDK1, SNORA80D, THSD7A, VWDE, ETV1, TSPAN13, KLHL7, ENSG00000230658,
MALSU1, OSBPL3, HOXA1, HOTAIRM1, ENSG00000276528, HOXA4, HOXA-AS3, ENSG00000273961, ENSG00000278334, HIBADH, TAX1BP1-AS1, CREB5, ENSG00000281039, HERPUD2, HERPUD2-AS1, SEPTIN7, SEPTIN7-DT, PSMA2, MRPL32, ENSG00000256646, MIR6838, PPIA, H2AZ2, EGFR, POM121,
AC211476.2, ENSG00000225969, CLDN4, HIP1, RHBDD2, MAGI2-AS3, GNAI1, SEMA3A, SEMA3D, ELAPOR2, AC002456.1, PDK4, MIR591, PDAP1, BUD31, ZSCAN25, GAL3ST4, PPP1R35, PPP1R35-AS1, AC092849.2, GNB2, PRKRIP1, ENSG00000228393, ENSG00000242154, AC073326.2,
LSM8, CEP41, LINC-PINT, SLC35B4, ENSG00000271414, MKRN1, TRBV30, ENSG00000289938, ZYX, FAM131B-AS2, ZNF783, ZNF777, AGAP3, CRYGN, PRKAG2, LOC389602, CSMD1, MIR3926-1, MIR3926-2, CSGALNACT1, XPO7, EGR3, TNFRSF10B, TNFRSF10B-AS1, LOC254896,
ENSG00000284956, CHMP7, FZD3, SARAF, AC044849.1, RNF122, AC137579.1, DDHD2, AC084024.4, GINS4, ENSG00000289514, ENSG00000289603, RPS20, SNORD54, ENSG00000253603, SDCBP, ASPH, MIR4470, MIR124-2, BHLHE22, PDE7A, AC084082.1, SGK3, EYA1, GDAP1,
ZFHX4, MRPS28, TRIQK, TMEM67, CFAP418, CFAP418-AS1, COX6C, AC105328.1, GRHL2, GRHL2-DT, ENSG00000289048, KLF10, ENSG00000250684, ENSG00000253669, AZIN1, ENSG00000289653, CTHRC1, UTP23, MED30, ENPP2, HAS2-AS1, DERL1, SACK1A, FBXO32, RNF139,
RNF139-DT, CCAT2, PVT1, ENSG00000229140, ST3GAL1, ENSG00000261220, SLC45A4, PTP4A3, PUF60, ENSG00000287222, PLEC, RPL8, MIR6850, SLC1A1, LURAP1L, PSIP1, AL591222.1, CNTFR, DNAJB5, DNAJB5-DT, VCP, STOML2, CCDC107, RMRP, CREB3,
TLN1, TOMM5, ENSG00000256966, FRMPD1, ENSG00000289159, LOC101927234, ANXA1, TRPM6, KIF27, AGTPBP1, ISCA1, CTSL, SPIN1, LOC124902204, DIRAS2, TGFBR1, ERP44, INVS, RNU6-1039P, PHF19, PDCL, ZBTB6, PSMB7, PBX3, EEIG1,
SLC25A25, PTGES2, PTGES2-DT, SLC27A4, TMSB4XP4, ZDHHC12, ENSG00000223478, C9orf50, ENSG00000289933, FIBCD1, AIF1L, NUP214, SURF4, STKLD1, TRAF2, MIR4479, MT-TF, MT-RNR1, ENSG00000236017, LIMK2P1, SCML1, SCML2, SH3KBP1, SAT1, SAT1-DT,
LOC127933115, CXorf58, APOO, EIF2S3, ZNF674-AS1, ZNF674, RP2, ZNF81, ZNF182, SPACA5, SLC35A2, GRIPAP1, PLP2, CLCN5, TSR2, SPIN4, RN7SL648P, CSTF2, FAM199X, TBC1D8B, TSC22D3, NCBP2L, PSMD10, ATG4A, TRPC5,
RTL4, DOCK11, C1GALT1C1, THOC2, LINC00629, MPP1, DVL1, VWA1, LINC01770, GNB1-DT, AL139246.4, PRDM16, MEGF6, CEP104, DFFB, RPL22, ENSG00000226944, AL031848.2, KLHL21, ENSG00000269978, UTS2, ERRFI1, ENSG00000238290, ENSG00000227634, ENSG00000232912,
RNU6-304P, PIK3CD-AS2, CTNNBIP1, LZIC, NMNAT1, AL357140.2, UBE4B, MTHFR, PRDM2, FBLIM1, NBPF1, ENSG00000158747, OTUD3, PINK1, HP1BP3, AL031005.2, ALPL, USP48, HSPG2, CDC42, ZBTB40, ID3, LYPLA2, GALE, IFNLR1,
STPG1, RCAN3, SRRM1, AUNIP, AL033528.2, STMN1, MIR3917, ZNF593, C1orf232, CNKSR1, RPS6KA1, WASF2, IFI6, ENSG00000289576, SESN2, MED18, RCC1, AC114489.1, RPL18AP4, AK2, ZNF362, ZSCAN20, GJB3, PSMB2, MNMIP1,
STK40, MEAF6, MANEAL, YRDC, MTF1, ENSG00000230955, AKIRIN1, PPIEL, HEYL, MYCL-AS1, COL9A2, CTPS1, CCDC30, P3H1, C1orf50, ENSG00000283580, ERMAP, ENSG00000288955, ELOVL1, ENSG00000288772, KDM4A, ENSG00000284989, SLC6A9, DMAP1, DYNLT4,
BTBD19, ENSG00000290041, NASP, ENSG00000289407, MAST2, PIK3R3, RAD54L, NSUN4, ENSG00000291138, DMBX1, LINC00853, ENSG00000225506, TAL1, ENSG00000290102, NRDC, BTF3L4, SCP2, ENSG00000290013, ENSG00000237352, FGGY, AC099791.4, DOCK7, DOCK7-DT, ATG4C, ROR1,
ENSG00000289394, SLC35D1, SERBP1, WLS, ELOCP18, CRYZ, TYW3, GIPC2, LINC01781, ENSG00000233008, LINC01555, MCOLN2, BCL10, ENSG00000223653, CCN1, RNA5SP51, CLCA4-AS1, AL121989.1, LINC01140, PKN2-AS1, GTF2B, GFI1, DIPK1A, MIR760, AL049796.1,
DNTTIP2, ARHGAP29-AS1, ENSG00000178596, SLC71A1, ENSG00000288826, SLC30A7, RNPC3, RNPC3-DT, CSF1, AHCYL1, KCNC4, KCNC4-DT, LRIF1, AL360270.3, CEPT1, DRAM2, CTTNBP2NL, WNT2B, RNU7-70P, RHOC, RPS15P1, RSBN1, AL137856.1, HIPK1, HIPK1-AS1,
OLFML3, NRAS, SIKE1, ENSG00000233730, NHLH2, ATP1A1, TENT5C, TENT5C-DT, SPAG17, LOC105378930, PHGDH, ZNF697, RNVU1-19, AC253572.2, NBPF20, PIAS3, LIX1L-AS1, RBM8A, ENSG00000280778, ENSG00000289565, POLR3GL, ANKRD34A, RNVU1-6, ENSG00000233396, AC239799.2,
PRKAB2, ENSG00000180867, CHD1L, H2AC20, H2BC21, SV2A, ANP32E, TARS2, MCL1, GOLPH3L, SETDB1, LYSMD1, ENSG00000163156, PSMB4, CGN, ENSG00000183586, S100A8, PYGO2, ENSG00000271380, EFNA4, EFNA4-EFNA3, GBA1, CLK2, HCN3, ARHGEF2,
ARHGEF2-AS2, MEF2D, ENSG00000289593, GPATCH4, AL590666.4, HDGF, PRCC, OR10AA1P, AL121985.1, KLHDC9, TOMM40L, MIR5187, AL831711.1, UAP1, ENSG00000259788, RNU6-171P, TMCO1, ENSG00000224358, ENSG00000272205, MPZL1, TIPRL, ATP1B1, NTMT2, VAMP4, METTL13,
SUCO, ENSG00000227177, Z97198.1, TNFSF18, PRDX6-AS1, KLHL20, RABGAP1L, KIAA0040, RASAL2, RASAL2-AS1, TOR3A, QSOX1, RNASEL, RGS16, DHX9, ENSG00000287808, LAMC1, RGL1, COLGALT2, IVNS1ABP, ENSG00000273004, PTGS2, ENSG00000273129, RGS2, ASPM,
DENND1B, NR5A2, TMEM9, TIMM17A, ENSG00000234678, AL691482.3, UBE2T, ACTG1P25, ENSG00000291234, ADORA1, ENSG00000234775, ZC3H11A, ZBED6, SNRPE, ENSG00000237379, ETNK2, MIR135B, LEMD1-DT, BLACAT1, NUCKS1, SLC41A1, ENSG00000286619, LOC124900428, EIF2D, ENSG00000271680,
TRAF3IP3, ENSG00000203706, LPGAT1, LPGAT1-AS1, DTL, INTS7, PPP2R5A, LINC02608, PTPN14, GPATCH2, SPATA17, TGFB2, ENSG00000232480, RAB3GAP2, CAPN8, SRP9, TMEM63A, STUM, COQ8A, NUP133, ENSG00000223635, SPRTN, EXOC8, EGLN1, TSNAX,
TSNAX-DT, TSNAX-DISC1, ENSG00000287856, RPS7P3, IRF2BP2, AL160408.4, LNCATV, RPL23AP23, TBCE, LOC124904559, FMN2, RNU5F-8P, EXO1, ENSG00000288723, ENSG00000289055, COX20, BX323046.2, HNRNPU, BX323046.1, KIF26B-AS1, OR11L1, ZNF672, ZNF692, ZNF692-DT, DIP2C,
KLF6, ENSG00000288755, LINC00705, ENSG00000287023, ASB13, SFTA1P, ENSG00000228027, ENSG00000230322, USP6NL, UPF2, CDNF, HSPA14, MSANTD7, MEIG1, ACBD7, RPP38, RPP38-DT, NMT2, FAM171A1, VIM-AS1, STAM, STAM-DT, PLXDC2, LOC124902388, MIR1915,
COMMD3, COMMD3-BMI1, AL158211.3, KIAA1217, RN7SKP241, ENKUR, RAB18, BAMBI, MTPAP, MAP3K8, EPC1, EPC1-AS1, ENSG00000233825, ITGB1-DT, LINC00838, ZNF25, ZNF25-DT, RNU7-193P, ENSG00000224162, ENSG00000289299, ZNF488, ENSG00000254929, ASAH2B, AL589794.2, AC022537.1,
CSTF2T, CCDC6, RHOBTB1, LINC00845, TMEM26, TMEM26-AS1, ENSG00000289834, ADO, JMJD1C, MYPN, DNA2, CCAR1, DDX21, PPA1, AC073176.2, SLC29A3, CDH23, ENSG00000289592, ASCC1, ANAPC16, ENSG00000231471, VCL, VDAC2, ENSG00000279814, ENSG00000225652,
RNA5SP321, POLR3A, TSPAN14, BMPR1A, SHLD2, GLUD1, KLLN, MLDHR, LIPA, IFIT5, SLC16A12, HTR7, ANKRD1, ALDH18A1, MORN4, ZFYVE27, ABCC2, CWF19L1, BLOC1S2, ENSG00000231188, KAZALD1-DT, LBX1-AS1, NPM3, NOLC1, FBXL15,
C10orf95-AS1, ENSG00000272933, ARL3, SFXN2, SLK, GSTO2, MIR4482, ZDHHC6, VTI1A, ENSG00000234017, NHLRC2, DCLRE1A, ENO4, SHTN1, AC023283.1, VAX1, PDZD8, NANOS1, EIF3A, ENSG00000289126, BAG3, RNU6-728P, CUZD1, HMX3, ENSG00000232334,
EDRF1, AL158835.2, PTPRE, GLRX3, STK32C, LRRC27, PWWP2B, AL451069.2, ECHS1, MTG1, RNH1, BRSK2, LSP1, PHLDA2, CARS1, AC108448.3, NUP98, RHOG, RRM1, TRIM21, ENSG00000291144, OR51H1, CAVIN3, LOC101927825, RRP8,
ILK, AC091564.2, ENSG00000291143, OR2AG2, ADM, ZBED5, ZBED5-AS1, LINC02547, AC124276.1, TEAD1, LINC02683, PDE3B, CYP2R1, CALCB, RPS13, LDHA, UEVLD, NAV2-AS3, FANCF, LGR4, BDNF, LINC02742, RCN1, CD59, LMO2,
NAT10, CAT, EHF, ENSG00000255443, ENSG00000255563, API5, AC010768.4, SLC35C1, PEX16, PHF21A, ENSG00000289990, ENSG00000255007, PSMC3, CELF1, SLC43A1, RN7SL605P, CLP1, MED19, TMX2, TMX2-CTNND1, ENSG00000289621, GLYATL1, FAM111A, AP002358.1, AP000640.1,
TMEM109, TMEM109-DT, TMEM132A, TMEM138, CYB561A3, LOC105369329, FTH1, ENSG00000279491, TUT1, ENSG00000255508, LBHD1, UQCC3, TTC9C, TMEM179B, AP001160.3, TMEM223, MIR6514, STX5, STX5-DT, TEX54, SNORD22, SNORD30, LOC124900306, PLAAT5, SPINDOC,
COX8A, ENSG00000256100, FKBP2, LOC114841035, CATSPERZ, ESRRA, SF1, ENSG00000269038, MAP4K2, VPS51, ZNHIT2, ENSG00000278952, ENSG00000289259, ENSG00000290061, MALAT1, LTBP3, FOSL1, BANF1, EIF1AD, CST6, AP001107.3, MRPL11, BBS1, RPS6KB2, CDK2AP2,
ENSG00000289343, NUDT8, KMT5B, ENSG00000260877, AP007216.2, RNF121, XNDC1N, XNDC1N-ZNF705EP-ALG1L9P, NUMA1, LRRC51, LRTOMT, ANAPC15, FCHSD2, RAB6A, AP002770.1, MRPL48, UCP2, AP003717.4, C2CD3, PPME1, POLD3, PAK1, RSF1, AAMDC, GAB2,
TENM4, CCDC90B, ENSG00000255234, TMEM126A, SMCO4, CEP295, MED17, GPR83, CWC15, KDM4D, DCUN1D5, PDGFD, MSANTD4, CWF19L2, SLC35F2, ATM, EXPH5, ZC3H12C, C11orf52, ENSG00000288070, ZW10, HTR3A, RBM7, C11orf71, ENSG00000255663,
SIDT2, FXYD2, TMPRSS4, MPZL3, AP004609.1, MIR4492, UPK2, DPAGT1, ENSG00000289124, MCAM, RNF26, AP001360.3, OAF, POU2F3, MIRLET7A2, FYRD1, MSANTD2, MSANTD2-AS1, PKNOX2-DT, RNU6-1156P, AP001893.3, TIRAP, ARHGAP32, AP000911.1, TEAD4,
ENSG00000250770, TIGAR, FERRY3, RAD51AP1, TNFRSF1A, NCAPD2, MRPL51, CHD4, ENSG00000285238, ENSG00000235868, FOXJ2, ZNF705A, GABARAPL1, KLRC3, KLRC2, ENSG00000255641, MAGOHB, DUSP16, APOLD1, MIR614, EMP1, PTPRO, AEBP2, RECQL, GOLT1B,
SPX, C2CD5, ENSG00000250166, IRAG2, AC019209.1, RASSF8, RASSF8-AS1, BHLHE41, AC022509.4, ITPR2, MED21, AC087257.1, AMN1, AMN1-AS1, YARS2, AC087588.3, ALG10, ALG10B, ENSG00000289046, SLC38A4-AS1, PCED1B-AS1, HDAC7, SENP1, KANSL2, SPATS2,
LIMA1, DIP2B, LETMD1, AC068987.2, ATG101, EIF4B, TNS2, TNS2-AS1, IGFBP6, SOAT2, CSAD, ZNF740, ESPL1, TARBP2, AC023509.3, ATP5MC2, HOXC10, ENSG00000251151, ENSG00000273049, HOXC9, HOXC-AS1, HOXC6, HOXC4, CBX5, HNRNPA1,
ENSG00000289154, GTSF1, TMT1B, DNAJC14, TMEM198B, PYM1, CDK2, PMEL, AC025162.1, RAB5B, NABP2, SPRYD4, RBMS2, BAZ2A, AC026120.3, LOC128125814, TBC1D30, GNS, ENSG00000288591, LEMD3, LOC124902953, LOC105369187, HMGA2, RPL21P18, DYRK2,
NUP107, LOC100507250, SLC35E3, YEATS4, BEST3, ZFC3H1, THAP2, FAABTP, LINC02882, AC078820.1, PHLDA1, ENSG00000257894, LRRIQ1, TSPAN19, BTG1, LOC105369908, NUDT4, ENSG00000257252, PLXNC1, NTN4, LTA4H, CDK17, RN7SKP11, NEDD1, APAF1,
IKBIP, CHPT1, AC089983.2, MIR3922, NUAK1, POLR3B, RIC8B, ENSG00000257545, TMEM263, FICD, LINC01498, SART3, TCHP, ANAPC7, ALDH2, NAA25, RASAL1, TBX5, TBX3-AS1, MAP1LC3B2, RNU4-1, SIRT4, AC003982.1, TRIAP1, GATC,
SRSF9, DYNLL1, C12orf43, CAMKK2, KDM2B, ENSG00000256742, TMEM120B, RHOF, CFAP251, LINC02985, B3GNT4, DIABLO, ENSG00000257097, ZCCHC8, AC127002.2, DENR, MTRFR, CDK2AP1, AC145423.2, CCDC92, AC068790.6, UBC, DHX37, BRI3BP, AC079949.3
